Phytophthora infestans: curated Gene Ontology annotations
Source: UniProt-GOA
Evidence codes: EXP inferred from experiment; IDA direct assay; IMP mutant phenotype; ISS sequence or structural similarity; NAS non-traceable author statement

appressorium formation (biological process, GO:0075016)
- BZP1 (bZIP transcription factor 1): acts upstream of or within positive effect, IMP PMID:15819621

appressorium-mediated entry into host (biological process, GO:0120326)
- BZP1: acts upstream of or within positive effect, IMP PMID:15819621

cell motility (biological process, GO:0048870)
- BZP1: acts upstream of or within, IMP PMID:15819621

effector-mediated activation of host programmed cell death by symbiont (biological process, GO:0034055)
- INF1 (Elicitin): involved in, IDA PMID:9724689

effector-mediated activation of plant hypersensitive response by symbiont (biological process, GO:0080185)
- Avr3a (RxLR effector protein Avr3a): involved in, IDA PMID:15894622; involved in, IDA PMID:16965554
- INF1: involved in, IDA PMID:9002268

glycerophospholipid catabolic process (biological process, GO:0046475)
- PLD (Phospholipase D): involved in, NAS PMID:15826868

signal transduction (biological process, GO:0007165)
- GN244_ATG03686 (G-protein alpha subunit): involved in, IMP PMID:14763970

symbiont-mediated killing of host cell (biological process, GO:0001907)
- inf2A (Elicitin): acts upstream of or within, IDA PMID:15782632
- INF1: acts upstream of or within, IDA PMID:15782632
- CRN2 (Crinkler effector protein 2): involved in, IDA PMID:12840044

ATP hydrolysis activity (molecular function, GO:0016887)
- ACTA (Actin-1): enables, ISS
- ACTB (Actin-2): enables, ISS

D-type glycerophospholipase activity (molecular function, GO:0004630)
- PLD: enables, NAS PMID:15826868

FAD binding (molecular function, GO:0071949)
- NIAA (Nitrate reductase [NADPH]): enables, ISS

molybdenum ion binding (molecular function, GO:0030151)
- NIAA: enables, ISS

protein serine kinase activity (molecular function, GO:0106310)
- CRN8 (Crinkler effector protein 8): enables, EXP PMID:22927814
- PKZ1 (Serine/threonine-protein kinase PKZ1): enables, ISS

Golgi membrane (cellular component, GO:0000139)
- YPT1 (Ras-like GTP-binding protein YPT1): located in, ISS

cytoplasm (cellular component, GO:0005737)
- YPT1: located in, ISS

endoplasmic reticulum membrane (cellular component, GO:0005789)
- YPT1: located in, ISS

extracellular region (cellular component, GO:0005576)
- GIP2 (Glucanase inhibitor protein 2): located in, EXP PMID:18624645
- CRN15 (Crinkler effector protein 15): located in, EXP PMID:20847293
- CRN1 (Crinkler effector protein 1): located in, EXP PMID:12840044
- GIP1 (Glucanase inhibitor protein 1): located in, EXP PMID:18624645
- CRN8: located in, EXP PMID:20847293
- CRN5 (Crinkler effector protein 5): located in, EXP PMID:20847293
- GIP3 (Glucanase inhibitor protein 3): located in, EXP PMID:18624645
- Avr3a: located in, EXP PMID:16965554; located in, EXP PMID:15894622; located in, EXP PMID:17914356
- EPIC1 (Cystatin-like cysteine protease inhibitor EPIC1): located in, EXP PMID:17085509; located in, EXP PMID:19171904; located in, EXP PMID:20940351
- GIP4 (Glucanase inhibitor protein 4): located in, EXP PMID:18624645
- EPIC2B (Cystatin-like cysteine protease inhibitor EPIC2B): located in, EXP PMID:19171904; located in, EXP PMID:20940351; located in, EXP PMID:17085509
- CRN16 (Crinkler effector protein 16): located in, EXP PMID:20847293
- EPI10 (Extracellular protease inhibitor 10): located in, EXP PMID:15980196
- CRN2: located in, EXP PMID:20847293

host cell (cellular component, GO:0043657)
- CRN1: located in, EXP PMID:12840044

host cell cytoplasm (cellular component, GO:0030430)
- Avr3a: located in, EXP PMID:29312401; located in, EXP PMID:16965554; located in, EXP PMID:15894622

host cell endosome (cellular component, GO:0044174)
- Avr3a: located in, EXP PMID:23243124

host cell nucleus (cellular component, GO:0042025)
- CRN15: located in, EXP PMID:20847293
- CRN8: located in, EXP PMID:20847293
- CRN5: located in, EXP PMID:20847293
- CRN16: located in, EXP PMID:20847293
- CRN2: located in, EXP PMID:20847293

membrane (cellular component, GO:0016020)
- PLD: located in, NAS PMID:15826868

phagophore assembly site membrane (cellular component, GO:0034045)
- YPT1: located in, ISS

vacuolar membrane (cellular component, GO:0005774)
- ATG8 (Autophagy-related protein 8): located in, ISS
